Organism: Homo sapiens
Source: miEAA, miRWalk Diseases mature

microRNAs (6):
hsa-miR-107, hsa-miR-144-3p, hsa-miR-181a-5p, hsa-miR-181b-5p, hsa-miR-375-3p, hsa-miR-424-5p

microRNA set: Adenoma Pleomorphic
